Disease: occupational dermatitis
Species: Homo sapiens
Database: Rat Genome Database disease ontology annotations
Description: A recurrent contact dermatitis caused by substances found in the work place.
Identifier: DOID:4404
Synonyms: industrial dermatoses; industrial dermatosis; occupational allergic contact dermatitis; occupational eczema
Parent terms: is a contact dermatitis; is a Occupational Diseases
Evidence codes: EXP inferred from experiment; IAGP association of genotype and phenotype; ISO sequence orthology

Genes annotated directly (9):
- IL10 (interleukin 10): EXP from CTD PMID:29477354
- ALDH2 (aldehyde dehydrogenase 2 family member): EXP from CTD PMID:16758956
- IL13 (interleukin 13): ISO PMID:19254288
- FOXP3 (forkhead box P3): EXP from CTD PMID:29477354
- HLA-DMA (major histocompatibility complex, class II, DM alpha): EXP from CTD PMID:16737583
- KNG1 (kininogen 1): EXP from CTD PMID:30685357
- BDKRB2 (bradykinin receptor B2): EXP from CTD PMID:30685357
- NAT1 (N-acetyltransferase 1): EXP from CTD PMID:19834256 | susceptibility, IAGP PMID:19834256
- NAT2 (N-acetyltransferase 2): EXP from CTD PMID:19834256 | susceptibility, IAGP PMID:19834256
